# Kdm4a (lysine (K)-specific demethylase 4A)

Organism: Mus musculus
Source: RegNetwork

Targets (4):
Esr1, Smarca4, Arid1b, Pbrm1
